Organism: Homo sapiens
Source: Enrichr library GTEx Tissues V8 2023
Set type: genes expressed above or below average in a tissue or tissue sample
Resource: https://gtexportal.org/home/

Up-regulated or higher (100):
- A2M (alpha-2-macroglobulin)
- ABCA3 (ATP binding cassette subfamily A member 3)
- ACOXL (acyl-CoA oxidase like)
- ACP5 (acid phosphatase 5, tartrate resistant)
- ACVRL1 (activin A receptor like type 1)
- ADAMTS8 (ADAM metallopeptidase with thrombospondin type 1 motif 8)
- ADGRF5 (adhesion G protein-coupled receptor F5)
- ADGRL2 (adhesion G protein-coupled receptor L2)
- AGER (advanced glycosylation end-product specific receptor)
- ALDH3B1 (aldehyde dehydrogenase 3 family member B1)
- ANOS1 (anosmin 1)
- ATP11A (ATPase phospholipid transporting 11A)
- BMP5 (bone morphogenetic protein 5)
- C11orf16 (chromosome 11 open reading frame 16)
- CACNA2D2 (calcium voltage-gated channel auxiliary subunit alpha2delta 2)
- CALCRL (calcitonin receptor like receptor)
- CASS4 (Cas scaffold protein family member 4)
- CCDC102B (coiled-coil domain containing 102B)
- CCDC17 (coiled-coil domain containing 17)
- CCL18 (C-C motif chemokine ligand 18)
- CEACAM6 (CEA cell adhesion molecule 6)
- CIMAP1B (ciliary microtubule associated protein 1B)
- COL6A5 (collagen type VI alpha 5 chain)
- COL6A6 (collagen type VI alpha 6 chain)
- COX4I2 (cytochrome c oxidase subunit 4I2)
- CROCC2 (ciliary rootlet coiled-coil, rootletin family member 2)
- DRAM1 (DNA damage regulated autophagy modulator 1)
- EMP2 (epithelial membrane protein 2)
- EPAS1 (endothelial PAS domain protein 1)
- FCN3 (ficolin 3)
- FGFR4 (fibroblast growth factor receptor 4)
- FLRT3 (fibronectin leucine rich transmembrane protein 3)
- FOLR1 (folate receptor alpha)
- GALNT18 (polypeptide N-acetylgalactosaminyltransferase 18)
- GBP4 (guanylate binding protein 4)
- GGTLC1 (gamma-glutamyltransferase light chain 1)
- GPRC5A (G protein-coupled receptor class C group 5 member A)
- HECW2 (HECT, C2 and WW domain containing E3 ubiquitin protein ligase 2)
- HTR3C (5-hydroxytryptamine receptor 3C)
- ICAM1 (intercellular adhesion molecule 1)
- IDO1 (indoleamine 2,3-dioxygenase 1)
- IL15RA (interleukin 15 receptor subunit alpha)
- IL33R (interleukin 33 receptor)
- IL7R (interleukin 7 receptor)
- INMT (indolethylamine N-methyltransferase)
- LAMC3 (laminin subunit gamma 3)
- LAMP3 (lysosome associated membrane protein 3)
- LPCAT1 (lysophosphatidylcholine acyltransferase 1)
- LRRN4 (leucine rich repeat neuronal 4)
- LTK (leukocyte receptor tyrosine kinase)
- MARCO (macrophage receptor with collagenous structure)
- MS4A15 (membrane spanning 4-domains A15)
- MSR1 (macrophage scavenger receptor 1)
- NAPSA (napsin A aspartic peptidase)
- NCKAP5 (NCK associated protein 5)
- NDNF (neuron derived neurotrophic factor)
- NKD2 (NKD inhibitor of Wnt signaling pathway 2)
- OLR1 (oxidized low density lipoprotein receptor 1)
- OR6K3 (olfactory receptor family 6 subfamily K member 3)
- OR6N2 (olfactory receptor family 6 subfamily N member 2)
- PCDH12 (protocadherin 12)
- PHEX (phosphate regulating endopeptidase X-linked)
- PODXL (podocalyxin like)
- RAMP3 (receptor activity modifying protein 3)
- RBMS2 (RNA binding motif single stranded interacting protein 2)
- RGCC (regulator of cell cycle)
- ROS1 (ROS proto-oncogene 1, receptor tyrosine kinase)
- RP1 (RP1 axonemal microtubule associated)
- RS1 (retinoschisin 1)
- RSPO4 (R-spondin 4)
- RTKN2 (rhotekin 2)
- SCGB1A1 (secretoglobin family 1A member 1)
- SCGB3A2 (secretoglobin family 3A member 2)
- SFTA2 (surfactant associated 2)
- SFTPA1 (surfactant protein A1)
- SFTPA2 (surfactant protein A2)
- SFTPB (surfactant protein B)
- SFTPC (surfactant protein C)
- SFTPD (surfactant protein D)
- SHROOM4 (shroom family member 4)
- SLC34A2 (solute carrier family 34 member 2)
- SLC39A8 (solute carrier family 39 member 8)
- SLC6A4 (solute carrier family 6 member 4)
- SLCO2A1 (solute carrier organic anion transporter family member 2A1)
- SLCO4A1 (solute carrier organic anion transporter family member 4A1)
- SMAD6 (SMAD family member 6)
- STARD8 (StAR related lipid transfer domain containing 8)
- TBX2 (T-box transcription factor 2)
- TBX4 (T-box transcription factor 4)
- TCF21 (transcription factor 21)
- TEK (TEK receptor tyrosine kinase)
- TFEC (transcription factor EC)
- TFPI (tissue factor pathway inhibitor)
- TMEM100 (transmembrane protein 100)
- TMEM125 (transmembrane protein 125)
- TSPAN19 (tetraspanin 19)
- VEGFD (vascular endothelial growth factor D)
- VIPR1 (vasoactive intestinal peptide receptor 1)
- WNT2 (Wnt family member 2)
- WNT3A (Wnt family member 3A)

Set: Lung Female 50-59
